Organism: Caenorhabditis elegans
Source: Alliance of Genome Resources disease annotations
Evidence codes: IEA electronic annotation

Associated genes (1):
- K09E4.4 (Alpha-N-acetylglucosaminidase): implicated via orthology, IEA based on NAGLU (Hsa), Naglu (Dme)

Disease: mucopolysaccharidosis type IIIB
A mucopolysaccharidosis III characterized by neurodegeneration, behavioral problems, mild skeletal changes, and shortened life span that has material basis in homozygous or compound heterozygous mutation in NAGLU on chromosome 17q21.2.
Identifier: DOID:0111394
Synonyms: MPS 3 B; MPS3B; MPS III B; MPS IIIB; MPSIIIB; MPS IIIB - Sanfilippo syndrome B
Parent terms: is a autosomal recessive disease; is a mucopolysaccharidosis III
